Compound: PIK-75
Species: Homo sapiens
Database: Probes & Drugs

Targets (6):
- PIK3CB (phosphatidylinositol-4,5-bisphosphate 3-kinase catalytic subunit beta): biochemical pActivity 6.07
- PIK3CG (phosphatidylinositol-4,5-bisphosphate 3-kinase catalytic subunit gamma): biochemical pActivity 7.4
- PIK3CA (phosphatidylinositol-4,5-bisphosphate 3-kinase catalytic subunit alpha): biochemical pActivity 9.52
- MELK (maternal embryonic leucine zipper kinase): biochemical pActivity 6.4
- GSK3B (glycogen synthase kinase 3 beta): biochemical pActivity 8.0
- PIK3C2B (phosphatidylinositol-4-phosphate 3-kinase catalytic subunit type 2 beta): biochemical pActivity 7.0
